# congenital disorder of glycosylation type IIc

Organism: Homo sapiens
Source: Alliance of Genome Resources disease annotations
Evidence codes: IAGP association of genotype and phenotype; IEA electronic annotation

A congenital disorder of glycosylation type II that has material basis in an autosomal recessive mutation of the SLC35C1 gene on chromosome 11p11.2.

Associated genes (2):
- GMDS (GDP-mannose 4,6-dehydratase): implicated via orthology, IEA based on gmds (Dre)
- SLC35C1 (solute carrier family 35 member C1): implicated, IAGP PMID:11326280; IAGP | implicated via orthology, IEA based on Slc35c1 (Mmu)

Identifier: DOID:0070255
Synonyms: CDG2C; CDG IIc; CDGIIc; congenital disorder of glycosylation type 2C; Rambam Hasharon syndrome; RHS
Parent terms: is a congenital disorder of glycosylation type II; is a autosomal recessive disease
